RNA Polymerase II HIV Promoter Escape
Homo sapiens, Harmonizome dataset Reactome Pathways 2014

Link: http://www.reactome.org/PathwayBrowser/#/R-HSA-167162
Set type: pathway

Genes (43):
- POLR2A (RNA polymerase II subunit A)
- POLR2B (RNA polymerase II subunit B)
- TAF4B (TATA-box binding protein associated factor 4b)
- GTF2H1 (general transcription factor IIH subunit 1)
- GTF2A1 (general transcription factor IIA subunit 1)
- MNAT1 (MNAT1 component of CDK activating kinase)
- POLR2E (RNA polymerase II, I and III subunit E)
- CCNH (cyclin H)
- POLR2D (RNA polymerase II subunit D)
- ERCC2 (ERCC excision repair 2, TFIIH core complex helicase subunit)
- POLR2J (RNA polymerase II subunit J)
- GTF2A2 (general transcription factor IIA subunit 2)
- GTF2F2 (general transcription factor IIF subunit 2)
- POLR2K (RNA polymerase II, I and III subunit K)
- TAF13 (TATA-box binding protein associated factor 13)
- GTF2F1 (general transcription factor IIF subunit 1)
- POLR2I (RNA polymerase II subunit I)
- GTF2H2 (general transcription factor IIH subunit 2)
- TAF3 (TATA-box binding protein associated factor 3)
- TBP (TATA-box binding protein)
- GTF2E1 (general transcription factor IIE subunit 1)
- TAF4 (TATA-box binding protein associated factor 4)
- TAF12 (TATA-box binding protein associated factor 12)
- TAF9B (TATA-box binding protein associated factor 9b)
- POLR2H (RNA polymerase II, I and III subunit H)
- GTF2B (general transcription factor IIB)
- TAF2 (TATA-box binding protein associated factor 2)
- POLR2C (RNA polymerase II subunit C)
- POLR2G (RNA polymerase II subunit G)
- TAF9 (TATA-box binding protein associated factor 9)
- TAF1 (TATA-box binding protein associated factor 1)
- GTF2H4 (general transcription factor IIH subunit 4)
- TAF10 (TATA-box binding protein associated factor 10)
- POLR2L (RNA polymerase II, I and III subunit L)
- CDK7 (cyclin dependent kinase 7)
- GTF2E2 (general transcription factor IIE subunit 2)
- GTF2H3 (general transcription factor IIH subunit 3)
- TAF6 (TATA-box binding protein associated factor 6)
- ERCC3 (ERCC excision repair 3, TFIIH core complex helicase subunit)
- TAF5 (TATA-box binding protein associated factor 5)
- TAF1L (TATA-box binding protein associated factor 1 like)
- TAF11 (TATA-box binding protein associated factor 11)
- POLR2F (RNA polymerase II, I and III subunit F)
